Disease: cerebrocostomandibular syndrome
Species: Xenopus tropicalis
Database: Alliance of Genome Resources disease annotations
Description: A syndrome characterized by severe micrognathia, posterior rib and palate defects, and often intellectual disability that has material basis in heterozygous mutation in SNRPB on 20p13.
Identifier: DOID:0111248
Synonyms: CCMS; CCM syndrome; cerebrocostomandibular-like syndrome; cerebro-costo-mandibular syndrome; rib gap defects with micrognathia; SNRPB-RELATED CONDITION
Parent terms: is a autosomal dominant disease; is a intellectual disability; is a syndrome; is a Micrognathism
Evidence codes: IEA electronic annotation

Associated genes (1):
- snrpb (small nuclear ribonucleoprotein polypeptides B and B1): implicated via orthology, IEA based on SNRPB (Hsa), Snrpb (Mmu)
